microRNA set: sodium ion import across plasma membrane
Species: Homo sapiens
Database: miEAA, miRPathDB GO Biological process mature

microRNAs (5):
hsa-miR-133b, hsa-miR-1-3p, hsa-miR-185-5p, hsa-miR-3191-3p, hsa-miR-133a-3p
